Disease: Autistic Disorder
Species: Homo sapiens
Database: Comparative Toxicogenomics Database
Identifier: MESH:D001321

Marker or mechanism genes (257):
- ABAT: PMID 15830322
- ACADSB: PMID 17883863
- ACE (angiotensin I converting enzyme): PMID 27082637
- ADA: PMID 11354825
- ADM: PMID 12579522
- ADNP: PMID 24531329, 35982159
- ADRB2: PMID 17199132
- ADSL: PMID 15471876
- AGAP1: PMID 15892143
- AHI1: PMID 18782849
- APC: PMID 17221838, 8071957
- AQP4: PMID 18435417
- AR: PMID 19167832
- ASIC2: PMID 17376794
- ASMT: PMID 17505466
- ASTN2: PMID 19404257
- ATP10A: PMID 12851639
- AVP: PMID 8570775
- AVPR1A (arginine vasopressin receptor 1A): PMID 16520824
- BCL2: PMID 11814262, 20375269
- BDNF: PMID 17349978, 20662941
- BTD: PMID 13680408
- C4B: PMID 15694999, 20452682
- CACNA1C: PMID 15454078
- CACNA1H: PMID 16754686
- CADM1: PMID 18957284
- CADPS2 (calcium dependent secretion activator 2): PMID 17380209
- CALCA: PMID 11357950
- CAT (catalase): PMID 15205966
- CDH10: PMID 19404256
- CDH9: PMID 19404256
- CHD4: PMID 30559488
- CHD8: PMID 25961944, 35982159
- CHRNA4: PMID 15046869
- CHRNA7: PMID 15046869
- CHRNB2: PMID 15046869
- CHUK: PMID 20957522
- CNTN3: PMID 18621663
- CNTN4: PMID 18349135
- CNTNAP2 (contactin associated protein 2): PMID 18179894, 18621663, 20157312, 21310003
- COMT: PMID 16917939
- COP1: PMID 19404257
- CP: PMID 15363659
- CSMD3 (CUB and Sushi multiple domains 3): PMID 18270536
- CUL7: PMID 25961944
- CYP19A1: PMID 21359227
- DAB1: PMID 15820235
- DAO (D-amino acid oxidase): PMID 17629951
- DHCR7: PMID 14659996
- DHFR: PMID 17597297
- DIPK2A: PMID 18621663
- DISC1: PMID 17579608, 20002455
- DIXDC1: PMID 27752079
- DLGAP2: PMID 20531469
- DLX1: PMID 18728693
- DLX2: PMID 18728693
- DOCK4: PMID 19401682
- DPYD: PMID 21114665
- DRD1: PMID 18205172
- DRD3: PMID 19058789
- EGF: PMID 17626784
- EGR2 (early growth response 2): PMID 19000991
- EIF4E: OMIM 615091
- EIF4G1: PMID 20957522
- EN2: PMID 15024396, 16935268, 19186208, 20523082
- EXT1: PMID 12032595
- FARP2: PMID 19365831
- FBXO40: PMID 19404257
- FMR1: PMID 14755444, 15000256, 18621663, 20425835, 9806479
- FOXP1: PMID 35982159
- FOXP2: PMID 15108192, 17033973
- GABBR1: PMID 16770606, 19002745
- GABBR2: PMID 19002745
- GABRA1: PMID 18821008
- GABRA2: PMID 18821008
- GABRA3 (gamma-aminobutyric acid type A receptor subunit alpha3): PMID 18821008
- GABRA4: PMID 16080114, 16770606
- GABRA5: PMID 17353214
- GABRB1: PMID 16080114, 16770606
- GABRB3: PMID 11920158, 9545402
- GAD1: PMID 17918742
- GHR: PMID 17547689
- GJA1 (gap junction protein alpha 1): PMID 18435417
- GLO1: PMID 15386471
- GPR155 (G protein-coupled receptor 155): PMID 17519220
- GPX1: PMID 19195803
- GRIA1: PMID 11706102
- GRIK2: PMID 11920157, 20442744
- GRIN2A: PMID 15830322
- GRM8: PMID 12676915
- GSTM1: PMID 16472391
- GSTP1: PMID 17404132
- GZMB: PMID 18762240
- HDLBP: PMID 19365831
- HLA-A: PMID 16720216
- HLA-DRB1: PMID 8765331
- HNMT: PMID 33310825
- HNRNPUL2: PMID 35982159
- HOXA1: PMID 11091361
- HOXD11: PMID 19540081
- HRAS: PMID 8098541
- HTN1: PMID 19367726
- HTR1B: PMID 19038234
- HTR1D: PMID 19038234
- HTR2A: PMID 17280648
- HTR3A: PMID 19184136
- HTR3C: PMID 19035560
- HTR5A: PMID 17203304
- IFNG (interferon gamma): PMID 16360218
- IGF1: PMID 17547689
- IGF2: PMID 17547689
- IGFBP3: PMID 17547689
- IL10: PMID 16360218
- IL13: PMID 16360218
- IL15: PMID 18929414
- IL1RAPL1: PMID 18801879, 20437600
- IL1RN: PMID 11803234
- IL2: PMID 16360218, 18929414
- IL4 (interleukin 4): PMID 16360218
- IL5 (interleukin 5): PMID 16360218
- IL6: PMID 8964908
- IMMP2L: PMID 19401682
- INPP1: PMID 14627686
- ITGA4: PMID 18348195
- ITGB3: PMID 16721604, 16724005, 17203304
- ITPR3: PMID 33166615
- ITSN1: PMID 35982159
- JAKMIP1 (janus kinase and microtubule interacting protein 1): PMID 17519220
- JMJD1C: PMID 17290275
- KCNMA1: PMID 16946189
- KDM5C: PMID 18203167
- KIF1A: PMID 30559488
- LAMB1: PMID 15523497
- LASP1: PMID 17376794
- LEP: PMID 17347881
- LZTR1: PMID 25961944
- MACROD2: PMID 20663923
- MAGEL2: PMID 24076603
- MAOA: PMID 12919132, 18361446, 20573161
- MAOB: PMID 19221690
- MAPK3: PMID 30559488
- MARK1: PMID 18492799
- MARK2: PMID 35982159
- MBD3: PMID 19921286
- MBD4: PMID 19921286
- MCC: PMID 8071957
- MECP2: PMID 15211631, 18621663, 19921286
- MEF2C: PMID 19131610
- MET: PMID 17053076, 21328570
- MIF: PMID 18676531
- MIR106B: PMID 20374639
- MIR23A: PMID 20374639
- MTF1: PMID 15446388
- MTHFR: PMID 19267885
- MYO1D: PMID 17376794
- NAV3: PMID 35982159
- NBEA: PMID 12746398, 20071347
- NF1: PMID 15389774
- NLGN1: PMID 19404257
- NLGN3: PMID 12669065, 18621663
- NLGN4X: PMID 12669065
- NOS2: PMID 18563708
- NPAS2 (neuronal PAS domain protein 2): PMID 17264841
- NRCAM: PMID 17106428, 18664314
- NRP2: PMID 17427189
- NRXN1: PMID 17322880, 18057082, 18621663, 20157312
- NSD1 (nuclear receptor binding SET domain protein 1): PMID 18001468
- NTF3: PMID 16289943
- NTF4: PMID 11357950, 16289943
- NTRK2: PMID 20662941
- OXT: PMID 15288368
- OXTR: PMID 15288368, 15992526, 17383819, 17893705, 18207134
- PASK: PMID 19365831
- PAX6: PMID 18322702
- PCDH10: PMID 18621663
- PDE4A: PMID 18090323
- PDE4B: PMID 18090323
- PECAM1: PMID 17509538
- PER1: PMID 17264841
- PIK3CG: PMID 14627686
- PITX1: PMID 18053270
- PLA2G4A: PMID 15301788
- PLAUR: PMID 19360663, 21328570
- PLD5: PMID 20663923
- POMC: PMID 8570775
- PON1: PMID 16027737, 16297937, 22490277
- POU6F2: PMID 20663923
- PRF1: PMID 18762240
- PRKCB: PMID 16027742
- PRKCI: PMID 20957522
- PRKN (parkin RBR E3 ubiquitin protein ligase): PMID 19404257
- PRL: PMID 18207134
- PRLR (prolactin receptor): PMID 18207134
- PTCHD1: PMID 21091464
- PTEN: PMID 11496368, 18759867, 19211884, 19265751
- PTGS2: PMID 18579107
- RAB11FIP5: PMID 18384058
- RAB39B: PMID 20159109
- RBFOX1: PMID 17503474, 18621663
- REEP3: PMID 17290275
- RELN: PMID 11317216, 11814262, 20442744
- RIMS1: PMID 25961944
- RNF8 (ring finger protein 8): PMID 18621663
- ROBO1: PMID 18270976
- ROBO2: PMID 18270976
- ROBO3: PMID 18270976
- ROBO4: PMID 18270976
- RORA: PMID 20375269, 21359227
- RPL10: PMID 16940977
- SCAF1: PMID 35982159
- SCAMP5: PMID 20071347
- SCN2A: PMID 35982159
- SCN7A: PMID 18621663
- SEMA5A: PMID 17028446
- SERPINE1: PMID 19360663
- SEZ6L2: PMID 19242545
- SHANK1: PMID 18272690
- SHANK2: PMID 20473310, 20531469
- SHANK3 (SH3 and multiple ankyrin repeat domains 3): PMID 18621663, 26027926, 35982159
- SLC19A1: PMID 16917939, 20468076
- SLC1A3: PMID 11706102
- SLC25A12: PMID 15056512, 18348195
- SLC40A1: PMID 15446388
- SLC6A4: PMID 16721604, 17203304, 17280648, 20649385, 9152989
- SLC6A8: PMID 18461508
- SLC9A9: PMID 18621663
- SND1: PMID 20442744
- SNRPN: OMIM 209850
- SNTG2: PMID 17292328
- ST8SIA2: PMID 20663923
- STATH (statherin): PMID 19367726
- STK39: PMID 18348195
- STX1A: PMID 18593506
- STXBP6: PMID 20071347
- SYNGAP1: PMID 20531469
- TAF1C: PMID 20663923
- TBR1: OMIM 606053
- TCN2: PMID 16917939
- TDO2: PMID 14755447
- TF: PMID 15363659
- TMLHE (trimethyllysine hydroxylase, epsilon): OMIM 300872
- TNFRSF1B (TNF receptor superfamily member 1B): PMID 16139734
- TPH2: PMID 15768392
- TSC1 (TSC complex subunit 1): PMID 18067135
- TSC2: PMID 14627686
- TYK2: PMID 20957522
- UBE2H: PMID 14639049
- UBE3A (ubiquitin protein ligase E3A): PMID 11543639, 19404257, 20609483
- UPB1: PMID 18853477
- VIP: PMID 17521630
- VLDLR: PMID 15820235
- VWA8: PMID 20663923
- WDFY4: PMID 30559488
- WNT2: PMID 11449391, 19895723
- XDH (xanthine dehydrogenase): PMID 15205966
- XPC: PMID 9804340
- ZMYND11: PMID 25217958

Therapeutic target genes (1):
- SCT (secretin): PMID 12732234, 15206007, 15272612, 16168596
